# positive regulation of ERBB signaling pathway (GO:1901186)

Organism: Drosophila melanogaster
Source: FlyEnrichr library GO Biological Process 2018
Set type: genes annotated to a Gene Ontology biological process

Genes (9):
brm, spi, rho, Socs44A, vn, Vps4, holn1, rau, mop
